Organism: Drosophila melanogaster
Source: Alliance of Genome Resources disease annotations
Evidence codes: IEA electronic annotation

Associated genes (1):
- CG10958 (uncharacterized protein): implicated via orthology, IEA based on DRC1 (Hsa)

Disease: spermatogenic failure 80
A spermatogenic failure characterized by multiple morphologic abnormalities of the sperm flagella, resulting in reduced or absent progressive sperm motility, that has material basis in homozygous mutation in the DRC1 gene on chromosome 2p23.3.
Identifier: DOID:0070579
Synonyms: SPGF80
Parent terms: is a autosomal recessive disease; is a spermatogenic failure
